Organism: Homo sapiens
Source: GenCC gene-disease validity submissions

Genes (1):
- MED25 (mediator complex subunit 25): moderate (autosomal recessive, Ambry Genetics); strong (autosomal recessive, Labcorp Genetics (formerly Invitae)) PMID:25527630 PMID:25792360; supportive (autosomal recessive, Orphanet) PMID:25792360; definitive (autosomal recessive, G2P) PMID:25527630 PMID:25792360; 1 more

Disease: congenital cataract-microcephaly-nevus flammeus simplex-severe intellectual disability syndrome
Identifier: MONDO:0014643
